Gene list: GOBP_NEGATIVE_REGULATION_OF_GLUCOCORTICOID_BIOSYNTHETIC_PROCESS
Species: Mus musculus
Database: MSigDB 2026.2.Mm, GO biological process
Description: negative regulation of glucocorticoid biosynthetic process
Exact source: GO:0031947

Members (5):
Atp1a1 Bmp2 Bmp5 Dkk3 Rest
